# HOXC6 (homeobox C6)

Organism: Homo sapiens
Source: ChEA3 tissue library, ovary
Content: genes co-expressed with the factor in samples of this tissue

Co-expressed genes (300):
HAND2 HOXC4 SLC25A1P3 RP11-261C10.7 PSAT1P4 RP11-12M9.3 NACA2 RPL19P20 AC079781.8 RP11-497J7.2 RP11-475I24.7 RPS4XP4 SPMIP9 PES1P1 IPPKP1 AC017104.4 RP11-96L14.8 NEU2 RP11-528A10.1 RP11-545A16.3 DNM1P30 RP1-20N18.4 RP11-349A22.2 LMAN1L ANKRD54P1
OR4K3 OR8A2P GS1-388B5.4 PSMC1P6 RBPMS2P1 RABEPKP1 KRT19P3 OR5L1 ABCD1P4 CHRNA3 MTCYBP11 OR11Q1P OPN1MW RP11-640N20.6 RP11-74E24.2 RP11-440I14.4 RP4-614C10.5 KCNK16 MTCO1P54 ABC7-481722F1.1 OR6N1 PCGF6 EIF4BP8 DUX4L34 ASS1P4
RP11-298C3.2 RP11-529H20.3 RP11-167N4.5 AMZ2P1 PPP1R26P4 CTD-2550O8.7 RCC2P5 CACNG2 FKBP4P7 HSDL1 TPT1P12 ACP7 RP11-1166P10.6 MICOS10-NBL1 ARL2BPP3 LRIT2 FAM186B ERICH4 H2BC16P AC020983.5 IGSF21 FAM222A RP11-30M20.1 BNIP3P20 GRIN1
AC125238.3 CTB-60B18.23 RP11-434I12.5 RP11-356O24.1 RPL26P19 TUBBP6 CEACAMP11 RP11-475I24.9 RP5-988G15.1 TSGA10IP IGKV1D-12 AC004899.3 ARHGAP36 TPRN MRPL9P1 PABPC1P13 TSPY5P ADH5P3 CTRB2 RP11-402P6.9 FCER2 RP11-292B8.2 PPP6R1 RP11-109P14.2 PKD2
MAPK8IP2 BRINP1 PLN UBE2QL1 MAPK14 FAM234A FTLP10 RP11-345J4.3 TMEM74B OR1F12P HSFX2 RP11-552J9.14 EIF4A2P5 RPL7P22 AC068491.3 PROKR1 AC000077.2 POLR2J4 AC090283.3 RP11-820K3.2 UNGP3 RP11-638L3.4 RP11-542C16.2 RP11-776K3.1 HSPB9
LARP1BP2 LHX8 GS1-590J6.2 ZKSCAN7 RP11-76E16.2 TMBIM7P LBX1 CNPY4 IL40 RP4-791K14.2 NARS1P2 TRGV9 OR8B3 LPAR5 AC002985.3 ST3GAL1P1 CH17-125A10.1 MMRN1 HGF KLK2 DLGAP4 RPGR RP11-390K5.1 NLK FAM24A
NANOGP7 RAB15 AC064836.3 RPL5P1 HOXB9 ZBTB4 TAAR8 RP11-81A22.5 RP3-382I10.3 RBM8B RP11-402L1.12 NOTO CD300LG OR4A21P RP11-347C12.3 ZGPAT AUH TYRP1 CDCP2 AC213203.1 PRAMENP YBX1P4 RP11-214N16.2 DNAAF6 DAGLA
LTO1 CDH26 RNF113B IQCE PRSS40A AC136289.1 RAB5B RP11-164C12.1 C5AR2 RP11-10D7.5 BRD7P6 PLPPR3 ALG1L2 RP11-86K22.1 HMGB3P18 ARID5A RP11-128B16.5 PRSS3P4 SGCZ CAPN15 ST8SIA3 FOXA1 SLC25A44 BCAT2 REG4
PPARGC1B OR9G9 TRIM56 TIGD3 ALOXE3 PRR9 DDX43P3 AC092013.1 CDC42EP5 AP000648.6 RP3-359N14.1 CTD-3199J23.6 DDX3P3 RP11-434D2.9 ARMC9 RP11-56P9.8 RP11-644F5.15 HEXIM1 XRCC3 SHH TMIE HOXC10 CTD-2160D9.1 PRUNE1P1 HEYL
SYPL2 PPFIBP2 CTA-351J1.1 RLN1 INKA2 R3HCC1 E2F1 CXADRP3 CALHM4 LYPLA2P2 CERKL CCL15 OR4F16 OR4F29 FOXN4 VMO1 RP11-561C5.4 EPHA6 RP11-56P9.10 AC006538.4 MEF2A RP11-54D18.2 FOXD4L6 RIPPLY2 AP1B1
A4GALT COMMD5 GARIN5A KRT18P16 AC006026.9 WDCP NR2F1 CH17-60O17.7 IGKV2OR22-4 CXXC4 CHD3 RAD54L2 FMN1 ANO3 HNRNPA1P62 TRBV26OR9-2 CALCOCO2 RP11-12A20.12 TNR METRNL RP11-73M18.11 LHX5 C22orf15 ETV7 C1orf54
SOST RPL34P26 CRX HRH2 UBTFL10 TOP3A E2F4 TRIM26 NAA10 ABC7-42418200C9.1 BLACE LYSMD4 RP11-798K23.3 NMUR1 LEMD3 APLN NES LOC102724560 PHLDB3 MAP3K11 AGAP13P EOMES CCNB3P1 IGSF1 CLEC11A
